Organism: Homo sapiens
Source: Probes & Drugs

Targets (67):
- CLK1 (CDC like kinase 1): inhibitor; biochemical pActivity 6.1
- CLK2 (CDC like kinase 2): inhibitor; biochemical pActivity 6.36
- FFP: biochemical pActivity 4.35
- HSD17B10 (hydroxysteroid 17-beta dehydrogenase 10): biochemical pActivity 4.4
- RPS6KA3 (ribosomal protein S6 kinase A3): inhibitor; biochemical pActivity 5.89
- CDK16 (cyclin dependent kinase 16): inhibitor; biochemical pActivity 5.76
- PRKCI (protein kinase C iota): biochemical pActivity 8.0
- PRKCG (protein kinase C gamma): biochemical pActivity 8.0
- MAPT (microtubule associated protein tau): biochemical pActivity 4.9
- MAP4K1 (mitogen-activated protein kinase kinase kinase kinase 1): biochemical pActivity 7.28
- STK10 (serine/threonine kinase 10): cellular pActivity 7.0
- GSK3A (glycogen synthase kinase 3 alpha): inhibitor; biochemical pActivity 6.8
- CLK4 (CDC like kinase 4): inhibitor; biochemical pActivity 5.84
- FBXO3 (F-box protein 3): biochemical pActivity 4.75
- PRKCE (protein kinase C epsilon): biochemical pActivity 8.0
- SIRT2 (sirtuin 2): biochemical pActivity 6.1
- PRKCD (protein kinase C delta): inhibitor; biochemical pActivity 7.23
- CDK9 (cyclin dependent kinase 9): biochemical pActivity 9.0
- TSHR (thyroid stimulating hormone receptor): biochemical pActivity 4.8
- MEN1 (menin 1): biochemical pActivity 4.78
- RPS6KA5 (ribosomal protein S6 kinase A5): cellular pActivity 8.1
- PRKCH (protein kinase C eta): biochemical pActivity 8.0
- HIPK1 (homeodomain interacting protein kinase 1): biochemical pActivity 7.82
- CAMKK2 (calcium/calmodulin dependent protein kinase kinase 2): biochemical pActivity 6.79
- FGF6 (fibroblast growth factor 6): biochemical pActivity 4.7
- SIRT1 (sirtuin 1): biochemical pActivity 5.46; cellular pActivity 4.6
- CDK2 (cyclin dependent kinase 2): inhibitor; biochemical pActivity 5.97
- STK26 (serine/threonine kinase 26): inhibitor; biochemical pActivity 5.83
- SIRT3 (sirtuin 3): biochemical pActivity 5.43
- MAPK15 (mitogen-activated protein kinase 15): biochemical pActivity 9.05
- KMT2A (lysine methyltransferase 2A): biochemical pActivity 4.78
- PRKCB (protein kinase C beta): biochemical pActivity 8.0
- PRKD1 (protein kinase D1): biochemical pActivity 8.0
- GSK3B (glycogen synthase kinase 3 beta): inhibitor; biochemical pActivity 6.74; cellular pActivity 7.42
- RPS6KA6 (ribosomal protein S6 kinase A6): inhibitor; biochemical pActivity 7.47
- CDK13 (cyclin dependent kinase 13): biochemical pActivity 6.68
- CAMK1G (calcium/calmodulin dependent protein kinase IG): inhibitor; biochemical pActivity 5.77
- CCNT1 (cyclin T1): biochemical pActivity 9.0
- PRKACA (protein kinase cAMP-activated catalytic subunit alpha): biochemical pActivity 6.05
- PRKCA (protein kinase C alpha): inhibitor; biochemical pActivity 7.38
- RPS6KA2 (ribosomal protein S6 kinase A2): biochemical pActivity 8.0
- CDK12 (cyclin dependent kinase 12): biochemical pActivity 6.84
- MAP3K8 (mitogen-activated protein kinase kinase kinase 8): biochemical pActivity 5.0
- PRKCZ (protein kinase C zeta): biochemical pActivity 8.0
- RPS6KA1 (ribosomal protein S6 kinase A1): biochemical pActivity 6.7
- RECQL (RecQ like helicase): biochemical pActivity 4.4
- PRKCQ (protein kinase C theta): biochemical pActivity 8.0
- RORC (RAR related orphan receptor C): biochemical pActivity 4.55
- LEF: biochemical pActivity 4.9
- VDAC3 (voltage dependent anion channel 3): inhibitor; biochemical pActivity 5.64
- PIM1 (Pim-1 proto-oncogene, serine/threonine kinase): biochemical pActivity 8.1
- VRK2 (VRK serine/threonine kinase 2): biochemical pActivity 4.79
- CTRB1 (chymotrypsinogen B1): biochemical pActivity 4.7
- VRK1 (VRK serine/threonine kinase 1): biochemical pActivity 6.13
- RPS6KB1 (ribosomal protein S6 kinase B1): inhibitor; biochemical pActivity 6.38
- ALOX15 (arachidonate 15-lipoxygenase): biochemical pActivity 4.7
- PRKD3 (protein kinase D3): biochemical pActivity 8.0
- CASK (calcium/calmodulin dependent serine protein kinase): biochemical pActivity 5.92
- FTL (ferritin light chain): biochemical pActivity 4.5
- TP53 (tumor protein p53): biochemical pActivity 4.5
- CCNK (cyclin K): biochemical pActivity 6.84
- SLK (STE20 like kinase): inhibitor; biochemical pActivity 5.68
- MAPK1 (mitogen-activated protein kinase 1): biochemical pActivity 5.08
- TBK1 (TANK binding kinase 1): biochemical pActivity 6.18
- CYP3A4 (cytochrome P450 family 3 subfamily A member 4): biochemical pActivity 5.2
- NUAK2 (NUAK family kinase 2): inhibitor; biochemical pActivity 5.85
- MDH2 (malate dehydrogenase 2): biochemical pActivity 4.35

Compound: Ro31-8220
